Organism: Xenopus laevis
Source: Alliance of Genome Resources disease annotations
Evidence codes: IEA electronic annotation

Associated genes (2):
- cacna1a.L (calcium channel, voltage-dependent, P/Q type, alpha 1A subunit L homeolog): implicated via orthology, IEA based on CACNA1A (Hsa)
- cacna1a.S (calcium channel, voltage-dependent, P/Q type, alpha 1A subunit S homeolog): implicated via orthology, IEA based on CACNA1A (Hsa)

Disease: episodic ataxia type 2
An episodic ataxia that is characterized by periodic ataxia and nystagmus, and has material basis in autosomal dominant inheritance of mutation in the calcium channel gene CACNA1A.
Identifier: DOID:0050990
Synonyms: acetazolamide-responsive episodic ataxia syndrome; Acetazolamide-Responsive Hereditary Paroxysmal Cerebellar Ataxia; APCA; Ataxia, Familial Paroxysmal; CAPA; Cerebellar ataxia, paroxysmal, Acetazolamide-responsive
Parent terms: is a episodic ataxia; is a pathologic nystagmus
